Organism: Homo sapiens
Source: Harmonizome dataset HPO Gene-Disease Associations
Set type: phenotype
Association: gene-phenotype associations by mapping disease genes to disease phenotypes
Measurement: association by data aggregation

Genes (10):
RPGRIP1 AIPL1 FRMD7 LRP5 CRX ATOH7 CNGB3 CRB1 NUP62 HMGB3

Gene set: pendular nystagmus
Rhythmic, involuntary sinusoidal oscillations of one or both eyes. The waveform of pendular nystagmus may occur in any direction. (Human Phenotype Ontology, HP_0012043)
Link: http://compbio.charite.de/hpoweb/showterm?id=HP:0012043
